# r7 part of cochlear column

Organism: Mus musculus (genes given as human orthologs)
Source: Harmonizome dataset Allen Brain Atlas Adult Mouse Brain Tissue Gene Expression Profiles
Set type: tissue
Association: gene-tissue associations by differential expression of gene across tissues
Measurement: gene expression by in situ hybridization

High expression (1645):
BMPR1A CCPG1 XPA EDA2R SIGLEC1 DHX40 UBE2V1 LPAR3 KIAA1191 ERCC3 C18orf54 TKTL1 TRIM71 PIGP CEP70 TMEM101 CORO2A CHCHD6 VAMP8 PKD2 POLE2 CLU CKAP2 MMP28 DPPA5
CPSF4 RNF185 STEAP4 SSPOP ALDH6A1 DHTKD1 MYO1C HEPH EPHX4 FETUB TBC1D9 KPTN MMS19 PATE2 C16orf46 CFAP54 IL6 MTUS2 BBS9 THYN1 FAM110C NEO1 ATP5PD MXD3 SSRP1
MRPL18 FLI1 ROBO4 ADORA2B TAX1BP3 CNOT2 ELK4 MED4 MGP LGALS3BP EFEMP2 EPCIP ZNF764 SCX CTC1 PRRG3 R3HCC1L ACAA2 STXBP4 S100A3 MARCHF8 PHKB SMPD1 C1QA ZZEF1
YIPF3 PGPEP1 MIGA1 ENG INPP1 UPK3B PLIN4 TCAF2 MMP2 TSPO ZDHHC9 BGN HPDL NDST1 GP1BA TBATA UPF1 PDLIM4 MYO1D ITIH2 RBM8A NIBAN2 PRR32 YRDC KRT7
MLLT1 UPP1 TMEM232 CDC42BPG PRXL2A GRB7 CYP1A2 CXCR3 ITGB8 NCR1 TNFRSF1A EVI2B GSTO1 ESM1 SMYD4 DRAM2 CRTAP ENPP2 PHPT1 PIPOX LYPD3 ETV2 CYBA CCN5 FRMPD1
ACOX2 LYPD6B SATB1 TMEM147 LRRC39 NELL1 IMPG2 GOLGA1 ENTR1 LCP1 ERI2 FBXO5 PREP AKR1D1 ACKR4 TMPRSS6 INPPL1 TBC1D1 ZNF454 FMO5 LYZ GGACT REG3A CCND3 ANAPC1
TIMP3 MARCHF3 FBLN5 ACADSB TEAD1 EPAS1 LIAT1 KANK2 PARVA IGF2BP2 SLC5A6 ESS2 MTHFD1L BRS3 STK39 CDNF HOXB2 MXRA8 RIMOC1 TUT7 NOL8 RASIP1 IRF1 MNMIP1 TAX1BP1
CHLSN FOXD1 TRPV4 HGH1 MMUT SDS CFAP97 NGDN LDAF1 ARHGDIB TFAM LOC646862 MRPS10 ZNF658 WLS PDGFB ZFP28 UACA PCYT2 GOSR1 SLC4A5 GCM1 HRAS HABP2 DCAF4
FADS2 EFEMP1 FKBP9 HOXA9 ABCC1 CFAP65 GSTM5 CTNND1 ZSWIM7 FST EML4 SNTA1 FCMR METTL4 NME3 CTLA4 OTX2 STARD13 HECA AREG BUB1 OR11L1 SLC16A9 UBXN10 ADRB2
CCDC174 MTARC2 NOTCH2 CNOT8 CLTB FANCM MMP14 MOB1B FBN1 FSTL3 DTYMK NRM AK8 CAD DSG1 FNDC3B PDK4 PDHA1 TMEM237 THBD RANBP10 HIP1 HOXD8 CPS1 TRPM3
CCDC54 IL6ST STX18 TCL1A FKBP14 CHRAC1 EMB RAP2C ENTPD5 DCUN1D1 FOLR1 BRD2 MIPOL1 ST13 WFDC2 CREB5 TPCN1 TRIM6-TRIM34 SLC27A1 DAZ2 COIL SOD3 BRF1 PCOLCE CLMP
OR51S1 TCP11X2 CD82 DQX1 ACE NAT9 TBC1D10A CCL20 PKN3 CFAP57 ETFRF1 IGF2BP3 SFRP1 S1PR4 RAB2B MFAP4 CASP9 C8orf82 TRAF2 CCR4 AHCYL1 TMEM26 RBP1 PTGIR HELB
ABCA4 ZNF668 OLIG2 PPIB KRT5 MCOLN2 ACE2 INIP SSH1 STEAP1 TIMM17A PRSS58 SCAMP4 MOXD1 CFAP91 CD164 IKBIP PSENEN ATP11A PRSS33 RMI1 ACACB STK4 STRA6 NAT1
ZNF383 INTS1 MTA3 RNASET2 SPG11 HSPA5 EIF2A NAAA CTNNAL1 NAT2 SLC39A13 SLC46A1 ZNF217 NDP TLR1 LVRN ALS2CL MRPL1 CAB39L CC2D1B SLC24A5 LIF RHOD HBP1 S1PR2
DNASE1L1 TEX12 CRB2 SYPL1 AOX1 SLC35G1 APOOL GPR137 ADAMTSL5 ANKAR ZC3H12B OTUD4 LOC81691 TSG101 MSH4 CLDN2 CCR1 PABIR1 TMEM72 COL4A4 ALPL ABHD17C EPHX1 FAM161A PP2D1
ECRG4 MITD1 MYO1H NME8 CHID1 ANKMY1 EPN3 CCR9 MAPKAPK2 CALML4 CP EPM2A ATP6AP2 DUS2 IFT88 CFAP206 SSUH2 CYP2C8 MRC2 LOC152586 ACTR6 SLC12A2 PPFIBP2 ENPP5 OGFOD3
HOXC5 MED23 ADAT2 LYAR PTGDS ACOT12 TMEM108 SLC75A1 NPR3 SEC61G DNAJC19 ECH1 CAT HNF4A UTP4 MPI NUDT9 VCAM1 SCARF1 ZAN FNTB CFAP263 TSSK1B YAE1 LSM14A
TAS2R39 SCPEP1 WBP4 ELK3 ZBTB48 MAP3K8 PBXIP1 TIMD4 C12orf60 OR13D1 PLPPR1 GSN RHOT2 MYO7A CARD9 C5orf15 REX1BD TNFRSF12A ABHD4 CD2 SPRY1 FZD2 IGFBP7 ARMH1 BAX
FAM120A TMEM205 KLHDC7A PCF11 PTGFR SPAST TSSK3 DISP1 SPIDR FOXR2 NEK2 SH3BP5 STX19 F11R KRT26 NPAT PRRG2 H2BC10 ACTA2 CPNE2 SLC31A2 LRG1 CEMIP SLC19A1 ADGRF3
FAF1 MCOLN3 CYSLTR1 LPAR2 FGD4 VASN SEMA3B HEMK1 CYB561 SOSTDC1 MORC4 TIE1 NID2 RHOBTB3 BDH2 UBAP1 AGPAT2 SMCR8 HIC1 IP6K3 PSMD4 PSAT1 TADA2A MGMT PRLR
SGK2 CEP85 MOV10 PLK3 TINAGL1 PHLDB2 UQCR11 SGK1 KCNE2 MPPE1 LRRK2 ALPK1 OCA2 SH2B1 ABCD4 COX10 CD74 C16orf90 GAS6 CBLC ZCCHC4 SLC16A4 XRCC6 DDX3Y GDF7
SELENOP HTR2B ENPP6 GLUL MRPL58 TMEM208 OR6B1 CES3 HMGCS2 CLHC1 COL9A3 CCDC157 NWD1 MELTF INO80C P4HB LMNB1 SVEP1 UBE2D2 TRPC7 RTEL1 TULP1 TLX1 OSR1 C5AR1
ARL3 PPP2R1A GBP7 PKN2 HAX1 IQUB FFAR4 SPEF1 MAPK1IP1L MRPL33 SULF1 PLEKHG6 DHX34 CCDC13 HMX2 CASQ1 GCC2 TARS2 PARD6B MS4A1 EDARADD ERAP1 SOAT1 UEVLD THBS1
TLK1 EMP1 HMGCL CA12 PHACTR2 ZNF691 PSAP PRDM9 SERPINA6 SMAD7 EFCAB14 ENAM CST9L DNAJB9 SETD7 GUCY2D CENPU BMP6 POLR3G CFAP96 BLVRB DRC7 REXO2 FAM216B ID1
LAPTM4A ZHX1 PHF23 GUCA2A RIGI CA2 PLEKHG2 BST1 PDS5B GPR119 MIDEAS SLC39A4 NAALADL2 CLEC6A OR2T1 TBC1D12 POC1A ZKSCAN8 TP53BP2 MAP3K6 SPATA7 LRP5 MTREX ARMC2 MRPS22
ERLIN2 TCAP OR52J3 LEPR ING3 KL CD81 ADAMTS1 GALK1 MRGPRF IL21 USP2 RCBTB1 ALDH7A1 CHRNA9 ELMO3 NUFIP1 MSX1 ETS1 CNPY1 PIK3C2B NDUFB2 MAPK14 TRAM1 SORBS3
ABRAXAS2 CBLIF SLC9A1 CPXCR1 CCHCR1 GTF2E2 NRXN1 HADHA JAML OR51T1 C2orf42 VARS2 ABHD2 FGB ENPEP SEH1L ZNF174 CDYL GNG5 ICOS ARHGEF19 TRNAU1AP TCAIM MRRF RXFP4
STIM1 SKAP1 RASGRP4 TUSC1 PLD2 SERPINH1 GPR150 FOXH1 MPHOSPH10 GLE1 USO1 UBE2A CCR5 DAD1 MROH7 ZCCHC8 WDR91 SH2D1A ASB5 ACO2 TTR NEDD1 F9 SLC25A20 CPSF3
CD300E CYP4A22 TRIOBP LIM2 SLCO4A1 CARNS1 ADGRA3 PAG1 MCAT MAN2B1 KLF3 PPM1G GPX8 ATAD2B ADAM2 RUSF1 TCN2 MAPK13 DPY19L4 LIMK2 TLN1 XRCC2 ACTN1 ST6GALNAC4 RHOG
LAPTM4B RIN3 PHF21A MDK SLC29A4 FAM111A FZD4 ZBTB26 GAS2 LRRC1 DYNC2LI1 C5orf52 DENND4C COX7A1 HNRNPF SIRT5 NCSTN RLBP1 TMEM181 SNX4 ENTPD2 ATRAID DDOST IRAK1 VGLL4
RIBC1 C3orf62 CGNL1 CDKAL1 KIF5B FKBP7 ZBTB35 TNS1 GTSF1L SCUBE3 MFRP TMEM100 FAP F2 EAF1 FABP12 PITX3 CA14 MLF1 OR9Q1 SMIM24 DBT ODAD1 CNTD1 SACK1A
MCM5 PIK3R1 LOC100652824 PRPS1L1 MNS1 PLCD4 SERPINB1 TRIM60 TIPIN SDHA RAB3IL1 RBKS NFATC1 CTNNA1 BCO1 DGKK MIOS CCNO CFB RGCC WDR86 COL1A1 SNX9 NACA HES6
CDH17 EXOSC2 MRPL49 ATP6V0A4 GNAT3 SLC43A1 PHLDB1 CMTM8 AQP1 COL8A2 C8B ZNF354C MRGPRX3 JUN RASSF8 TGS1 NRTN TECRL GLUD1 STAT4 TALDO1 ADGRA2 KMT5C CYP4F22 ZUP1
RNFT1 XKR8 S100A16 ALKBH3 APOA2 CXCR2 NHLRC2 SNAPC4 MICU3 GM2A IQCF1 RNASEH2C NUAK2 KDM3B GJB6 ADAMTS4 PYROXD1 TTC21A SPIB CLYBL GTF2F2 ATP7A PPARG NDRG1 NUDT1
LRMDA EIF3G SLAIN2 CLDN1 UNC13D KLHL26 NCAPD2 PHGDH CTSA MEP1B AGA UBQLN1 NXNL2 B2M FAM110D C1S WFIKKN2 P2RX7 CSNK1G2 PTPRB DHX38 FBXO31 CAPG CD7 CCDC60
CASS4 SLC26A2 RILP PLAT LRIG2 WDHD1 RASSF9 C1QTNF5 RAP1B ADA REC8 ZDHHC16 SERTAD3 H1-2 PSD2 UBAC1 TBXAS1 LOC100129520 MED31 TAS2R10 MZB1 HARS2 CD14 TMEM176A CDK19
WDR36 NABP1 SNAP29 GLTP ATF7IP2 WSCD1 ATAD2 ELOC FAM89A RETREG3 TNMD CDKL4 CCP110 ADGRG4 HSPG2 CILK1 CMTM5 KYAT3 WDR5B SPAG6 TRAF5 PAPOLA GATM IFT52 ABCB8
ATP1A4 TNS2 PARP16 DAZAP2 HDAC8 DNAJC3 ANLN ANXA9 CPED1 PRXL2C SGMS2 PPIA LAMB2 PRRX1 MMP8 GPR68 OSBPL11 ZSWIM3 MRPL27 ZFP69 NDE1 PROSER1 PIGM AMOTL2 ACSS2
TNS4 BOLA3 PRR15 CDH3 CRYAB HOXD3 KDM8 ALOX5AP TYMP HS6ST1 CREB3L2 UNC13C CLDN11 LKAAEAR1 DAAM2 MCCC1 DNAH7 CENPF HS1BP3 ITM2A SIN3B PRDX4 EFS DNAAF11 SPARC
PSKH1 PDIA4 PROZ DHX29 AQP5 NMD3 ZC3H12C UTP11 TICAM1 ELOVL3 PDGFA UVRAG P2RY12 AGBL5 MAGEB1 CIDEB CROT ALKBH1 IDO1 CIMIP6 KIF9 TBC1D16 CLEC14A HYAL3 NCKAP1L
AGPAT4 SPRR1A LRFN4 RELA NUDT4 FABP4 CABLES2 GNAS COMMD5 DEPP1 KLHDC3 KRT18 H2AC25 RP2 PLEKHG3 CCR3 OTUD6B AP1S2 RCOR1 NDUFA7 TMEM95 BEND5 LMX1B OLFML1 COL8A1
PDZK1 SHCBP1L LIPE TBXA2R ZKSCAN2 CSRNP2 AHR EPHA10 DDX60 PACS2 MIXL1 CCDC117 CBLB SF3B5 SHC4 DNTTIP1 RGMB CFL1 ATP6V1B1 SLC35B2 OASL TOR3A OSTF1 ITGB7 TMEM225
TNFSF13 SPACA9 IMPA2 XCR1 LCA5L TAT CLEC12A DEPDC1 TAS2R41 C15orf61 CCT8 NCBP1 PDLIM2 GCA F2RL1 ADCY10 PLTP GFAP GP2 COL4A6 ANGPT1 UBL5 MATN3 H1-8 SLC22A6
NCAPH CTSC RAPGEF3 RNPEPL1 APP LAMB1 OGDH ITGAL LDOC1 FAM228B YBX3 KDM5C HAUS7 LOXL4 ZDHHC5 FBXW10 EVA1B EIF3E KCNJ13 ZC4H2 USH1C NKAPL NDST2 H2BC4 TNFSF12
MRPL17 PRPS2 CXCR5 POLR3A ITGB3BP FBN2 GUCA1B C5orf34 TREML2 FABP2 SAA2-SAA4 GZMH TMEM177 OR6K2 FREM1 MAPK4 CYS1 TCP11L1 PMP22 RNASEH2A GLB1L3 LRATD2 POMC CSK AMFR
C9orf78 FAM180A EIF5B ATL3 LMO4 LNX2 SIK2 LZTS2 DCLRE1A COX6B1 FBRS FBXW9 FURIN ACAD8 NCF2 SYVN1 FOXI2 FGF9 POFUT4 NAALAD2 SLC22A25 SVBP TMEM71 DTX1 ACTRT2
VWA1 PROX2 RAB10 CLCA1 ATP2C1 TFB1M CAVIN1 VPS53 PDGFRB ANKUB1 NUDT12 CLDN18 FSD2 NFYA SLC28A1 BCL2A1 MRPS5 ZNF12 MSS51 IGFBP2 FOXJ1 NUDT15 ANKRD13C GLIS3 SBSN
TRMO CCDC80 AXL LIFR BOK NFAT5 ODAD4 ARHGEF12 ADH1C ITPKB TUBE1 PDIA6 FBXO16 HSD17B12 SYTL1 ARMH4 NFE2L1 CFAP74 DEPDC5 MPDU1 DET1 CYTL1 ECM1 RASSF7 INCENP
GGH DLX5 RDH5 SLC16A8 TMEM218 SHMT1 F2RL3 RNF213 TRAM1L1 SLC13A4 GJC3 GFM2 PCDHGB6 TEKT5 SREBF1 RPF1 ATP5F1C AMPD2 TRDMT1 ABHD3 SEC11C ABTB1 OTOP2 SNX18 CAPNS1
SPTA1 KIF13B RNASE11 OARD1 ECSCR PRKD3 NUMA1 TMCO5A ROM1 FOXP3 ANXA10 STIL LRRC26 GADD45A HPS6 CDT1 TYW5 SERPINB13 OPTN ARF4 PCK1 ITIH5 MMS22L COLEC12 NOL10
ESPNL KMT2A ANAPC16 UBE2F MOCS3 IFNAR1 CDKN3 SLC35D2 SLC25A30 RNASE6 FAM162A NDUFB9 ELOA MYH4 ADGRF2P SLC22A8 CTSK MYBBP1A TBX20 WDR55 SLC25A17 CFAP44 PLSCR4 MPP7 NNMT
PCDHGB7 SCYL2 MYO5C PLAAT3 MAG RNF126 STAP2 FITM1 PTPRC PTH1R STARD6 FAM234A IL9R ZNF502 RHOBTB1 ZFP37 IL1R1 EFHD1 SLC22A14 WDR43 CFH RNF7 DNAI4 RBFA C1orf115
OR51A7 TMBIM1 ZFYVE1 DNM3 IZUMO3 CCR6 JHY NTMT1 SSTR3 CACUL1 OOEP FBXO36 HYOU1 GRK1 DLX3 MAP7 STAC2 ME1 HP OSBP KICS2 LPCAT2 RNF13 ARPC1B RAB11B
FBLN1 SPAG7 KLK6 GPR174 NLRP10 SP110 UBE4A CREB1 SLC15A3 IFI44L SPAG1 ELOVL4 CYP27A1 ACADL SUMO3 USPL1 COQ8A USB1 METRN CBY1 LPAR5 EPHB3 NEU1 RABEP2 COX6B2
SORD VWA3A PHOX2B BCL9L PKD1L3 TOM1L2 CD200R1 KCNK5 INTS2 ANGPT2 ZNF438 GLP2R GPR84 TCF21 SMARCA2 PRKRA CTNNB1 HOXC4 KLF8 ARHGEF2 SCNN1B GARS1 OAS3 NDUFB3 GSDME
GYPC ALDH9A1 COMMD7 ACY3 CCDC137 LPAR6 FBH1 XPO4 ICMT HSF2 CEP128 PIR UGT1A1 COL1A2 IAPP TMEM169 ACKR2 BPHL GJA8 GPR61 PHLDA2 HPGD INF2 SLC9B2 FRRS1
AOAH PABPN1L HUS1 NFKBIE EOGT ST8SIA6 SKA2 SNX8 UBL3 PYGO2 ARHGAP22 B3GNT2 TAS2R14 SPAG16 VPS9D1 VPREB3 ZNF580 HFE DNAH10 MAPK15 ITPK1 CALHM4 KLRD1 CFAP298 SLC16A11
CD320 ATMIN GMFB MTRR ZFP42 KLHL38 RSPO4 MRPL13 OR4K2 ARL11 FOXC1 CHD4 DDAH2 IL24 WASHC4 KIRREL1 FXYD5 COL5A3 NEMP1 TRIM25 C1RL TRIR GNG11 BORA PREB
PCDHGA4 CERS2 RBM15B ZNF585A ELP4 ADPRHL1 LRRK1 CDC34 HLF CTF1 N4BP3 RPS27L CYP4F8 ICAM2 CHGA VPS37C CD48 SHBG PKHD1 SOX13 CCAR2 LRRC32 TMEM98 PDSS1 BCKDHB
TMEM220 HPS4 HIGD1A CXCL12 ICE2 FNTA PFN2 CCRL2 KLHL12 CACHD1 HOXA5 CITED1 UGP2 PRLHR PYCR3 BDKRB1 TMEM245 MRPL40 DAB2IP SEPTIN12 UCP2 CACNA1C MED12 VILL DSTN
PKIG RPGRIP1 TMEM258 MAP2K6 PFDN1 CCL2 H2BC7 ERLEC1 C8orf74 GCKR KLHL24 IBA57 NDC80 QKI SLC35B3 ACVR1 C12orf71 TSACC ATP5PO CASKIN2 FRAT2 LDLRAP1 NSMCE1 MATCAP1 ERBB2
CDC25A CTDSPL ASPHD2 SNED1 ADAM12 SLC2A2 INSR KLHDC8B SF3A1 CAVIN2 SPACA1 CHRNE AEBP1 HGFAC IL1R2 EGFL8 CDK5RAP2 ANXA2 ST6GALNAC2 SLC25A19 ACBD5 EEF1AKMT2 GMNN CDH26 SDF2
MPC2 ZBTB49 KAZALD1 HNRNPA2B1 TSSK2 TPP1 UGT2B7 CD6 PRELP BMAL1 CNTN5 AAR2 TMEM168 LAG3 MSN PDPN RGS11 ARHGAP45 FMO4 PPCS ECM2 PRAM1 FCGRT FGFRL1 TBCB
IGF2 PIGL EIF2AK3 MMP25 CD63 ANKRD60 CRISPLD2 MYOD1 PABPC1 RRP36 BMX UBE2W LXN NSL1 AXIN1 DXO TMEM144 CCDC85A CCDC106 TRAK2 SLC16A1 SUSD6 CLIC4 FBXL21P FAIM
ITGB5 DNAJC18 SOFU1 OLFML2B PIGG DCTPP1 QRFPR PUS3 PRKCSH FBXW8 CAPRIN1 BCAM MTHFR SYDE1 DENND2B PTAFR IGFBPL1 DNALI1 ACBD6 AK3 SLC12A8 EGR4 MTHFD1 HDHD2 HADH
ERMAP DSP SNF8 INTS14 FIMP1 NAALADL1 ZNF800 POLD4 SIRT2 RTTN FOXO4 RPL5 MESD TOMM40L ZNF488 SPATC1 NEURL3 TSPAN8 MMP11 SELENOS
